Organism: Homo sapiens
Source: Gene Ontology annotations
Aspect: molecular function
Evidence codes: EXP inferred from experiment; IEA electronic annotation

Genes annotated directly (1):
- DCPH1 (damage control phosphatase 1): enables, EXP PMID:32682077; IEA

GO term: fructose 6-phosphate aldolase activity
Catalysis of the reaction: D-fructose-6-phosphate = dihydroxyacetone + D-glyceraldehyde-3-phosphate.
Identifier: GO:0097023
Parent terms: is a aldehyde-lyase activity
